# tRNA wobble position uridine thiolation

Organism: Macaca mulatta
Source: Gene Ontology annotations
Aspect: biological process
Evidence codes: IBA biological aspect of ancestor; IEA electronic annotation

The process in which a uridine residue at position 34 in the anticodon of a tRNA is post-transcriptionally thiolated at the C2 position. This process involves transfer of a sulfur from L-cysteine to position C2 by several steps.

Genes annotated directly (5):
- CTU1 (cytosolic thiouridylase subunit 1): involved in, IBA
- CTU2 (cytosolic thiouridylase subunit 2): involved in, IBA
- MOCS3 (molybdenum cofactor synthesis 3): involved in, IEA; IBA
- MPST (mercaptopyruvate sulfurtransferase): involved in, IBA
- URM1 (ubiquitin related modifier 1): involved in, IEA

Further genes annotated to more specific terms (1):
- TRMU (tRNA mitochondrial 2-thiouridylase)

Identifier: GO:0002143
Synonyms: tRNA wobble uridine thiolation; wobble position s2U biosynthesis
Parent terms: is a tRNA wobble uridine modification; is a tRNA thio-modification
Child terms with annotated genes: mitochondrial tRNA wobble position uridine thiolation (1)
